Disease: postpartum depression
Species: Mus musculus
Database: Alliance of Genome Resources disease annotations
Description: An endogenous depression that involves intense, sustained and sometimes disabling depression experienced by women after giving birth.
Identifier: DOID:9478
Synonyms: maternity blues; post natal depression; postnatal depression; post partum depression
Parent terms: is a melancholic depression; is a Puerperal Disorders
Evidence codes: IEA electronic annotation; TAS traceable author statement

Associated genes (3):
- Gabrd (gamma-aminobutyric acid (GABA) A receptor, subunit delta): implicated, TAS (Gabrd<tm1Geh>) PMID:18667149
- Il10 (interleukin 10): marker via orthology, IEA based on Il10 (Rno)
- Tph1 (tryptophan hydroxylase 1): implicated via orthology, IEA based on TPH1 (Hsa)
